# GOMF_NADPLUS_NUCLEOSIDASE_ACTIVITY_CYCLIC_ADP_RIBOSE_GENERATING

Organism: Homo sapiens
Source: MSigDB 2026.2.Hs, GO molecular function

NAD+ nucleosidase activity, cyclic ADP-ribose generating

Members (11):
- BST1 (bone marrow stromal cell antigen 1)
- CD38 (CD38 molecule)
- IL18R1 (interleukin 18 receptor 1)
- IL18RAP (interleukin 18 receptor accessory protein)
- IL1R1 (interleukin 1 receptor type 1)
- IL1RAP (interleukin 1 receptor accessory protein)
- IL1RAPL1 (interleukin 1 receptor accessory protein like 1)
- IL1RAPL2 (interleukin 1 receptor accessory protein like 2)
- IL33R (interleukin 33 receptor)
- IL36R (interleukin 36 receptor)
- SARM1 (sterile alpha and TIR motif containing 1)

Exact source: GO:0061809
